Bifid first metacarpal
Homo sapiens, Human Phenotype Ontology gene annotations

Partial duplication of the first metacarpal bone.

Identifier: HP:0009616
Synonyms: Notched first long bone of hand; partial duplication of the first metacarpal
Parent terms: is a Duplication of the 1st metacarpal; is a Partial duplication of the proximal phalanges of the hand

Genes with this phenotype in their diseases (1):
- RNU4ATAC (RNA, U4atac small nuclear): microcephalic osteodysplastic primordial dwarfism type I (OMIM:210710, 1/10)
